arachidonic acid 11,12-epoxygenase activity (GO:0008405)
Homo sapiens, miEAA, GO Annotations indirect mature

microRNAs (1):
- hsa-let-7b-5p
